Organism: Caenorhabditis elegans
Source: WormEnrichr library GO Biological Process GeneRIF Predicted zscore
Set type: genes predicted for the term from their co-expression with genes already linked to it

Genes (200):
aat-3, acy-1, acy-2, aex-3, agr-1, alr-1, anoh-2, apa-2, apt-9, arcp-1, arrd-4, ast-1, attf-4, B0198.3, bbs-8, bug-1, C14A11.2, C29H12.6, C35E7.4, C56G2.4, cam-1, ceh-17, ceh-20, ceh-24, ceh-6,
cest-19, cfi-1, cfz-2, cgef-1, cha-1, che-12, che-2, che-3, cla-1, cls-3, cmk-1, coh-1, cpna-5, ctbp-1, cutl-26, cwn-1, daf-10, daf-19, daf-3, ddr-2, dep-1, dgk-1, dgk-3, dpy-21, dyb-1,
dyf-1, dyf-2, ebax-1, egl-2, egl-30, elks-1, eri-12, exp-2, F07A5.4, F10E7.9, F25F8.1, F28E10.1, F32B5.7, F33G12.6, F38B6.6, F46H5.4, F47G4.4, F53C3.5, F54C8.6, F54E4.3, F54G2.1, fmi-1, fmil-1, frm-3, frm-8,
gbb-1, gcy-8, glc-3, glr-1, gogo-1, gpr-158, hst-3.2, ift-139, igcm-2, jac-1, jip-1, jmjd-3.1, jnk-1, K05F1.6, K09F5.6, kcnl-3, kvs-2, lad-2, ldb-1, lgc-39, lge-1, lim-4, lin-59, lrch-1, lrk-1,
mab-20, madd-2, madd-4, magi-1, magu-3, mapk-15, marc-5, max-1, mcp-1, mec-8, mfsd-6, mig-10, miz-1, mpz-1, nca-2, ncam-1, ncx-3, nlr-1, nrx-1, osm-12, osm-5, pag-3, plx-2, ppm-1.H, ptp-1,
ptp-3, ptr-5, ptrg-1, qui-1, rbf-1, rgs-6, rhgf-1, rig-1, rpm-1, sad-1, sax-3, sdn-1, ser-2, set-19, shw-1, slo-1, sol-1, spc-1, sre-23, stn-1, sup-37, syd-1, syd-2, syd-9, syg-1,
syg-2, T28D6.4, tag-180, tbc-16, tbc-18, ten-1, toca-1, tol-1, trk-1, tsp-7, ttx-1, twf-2, tyra-3, unc-10, unc-104, unc-115, unc-119, unc-14, unc-18, unc-2, unc-24, unc-3, unc-30, unc-31, unc-36,
unc-41, unc-44, unc-5, unc-6, unc-70, unc-73, unc-77, unc-79, unc-80, unc-86, vab-15, vab-3, W03G11.4, Y106G6G.2, Y43F8C.3, Y54G2A.26, Y64G10A.7, Y67D8C.9, Y71A12B.18, Y73F8A.5, zag-1, zfp-1, ZK265.7, ZK287.1, zoo-1

Gene list: muscle cell differentiation (GO:0042692)
